GO term: response to glucocorticoid
Species: Xenopus tropicalis
Database: Gene Ontology annotations
Description: Any process that results in a change in state or activity of a cell or an organism (in terms of movement, secretion, enzyme production, gene expression, etc.) as a result of a glucocorticoid stimulus. Glucocorticoids are hormonal C21 corticosteroids synthesized from cholesterol with the ability to bind with the cortisol receptor and trigger similar effects. Glucocorticoids act primarily on carbohydrate and protein metabolism, and have anti-inflammatory effects.
Identifier: GO:0051384
Synonyms: response to glucocorticoid stimulus
Parent terms: is a response to corticosteroid
Child terms with annotated genes: cellular response to glucocorticoid stimulus (10); response to dexamethasone (2)
Aspect: biological process
Evidence codes: IEA electronic annotation

Genes annotated directly (1):
- nr3c1 (nuclear receptor subfamily 3 group C member 1): acts upstream of or within, IEA

Further genes annotated to more specific terms (10):
anxa1, anxa1.2, anxa1.3, LOC100498032, pck1, pck2, sstr2, sstr4, sstr5, zfp36l2
